Organism: Homo sapiens
Source: Enrichr library lncHUB lncRNA Co-Expression
Set type: genes whose expression correlates most with the named gene across public RNA-seq samples
Resource: https://amp.pharm.mssm.edu/lnchub/

Genes (100):
AURKB SLX9 KIFC1 RAD54L CHTOP CDC20 CCNB2 NUDT1 TARS2 SF3B4 TMEM39B SPC24 CRTC2 C14orf39 CHD1L MCM5 RUMY4 SNRPC PRCC UBE2T PMF1 GARIN2 CENPA ALYREF PFDN2
RUMY2 FLAD1 ABCF1 CCT3 CDC25A SPINDOC MSTO1 SCAMP3 FEN1 VPS72 HROB ACBD6 CACYBP TRAIP RNASEH1 PSMD4 NUF2 GTF2H4 RHEBL1 KIF2C MND1 PWP2 WRAP53 RFC2 POC1A
RAD51 ZMYND19 PSMB4 CDCA3 TROAP KTI12 SCNM1 MAGOH POLD1 TEDC2 LIX1L ORC1 RBM8A RRP1 PES1 TUBB CCDC137 CKS1B RUMY3 RNASEH2A ATAD3A METTL13 GTSE1 CDT1 PMF1-BGLAP
MAD2L2 EXO1 MTX1 DDX39A CHAF1A PPAN-P2RY11 GPATCH4 POLR2D C1orf35 CDCA5 GPATCH3 RUMY1 DUSP12 HJURP MRPL9 UBE2S BCL2L12 POLR3C SRM WDR46 CDC45 LSM2 MRTO4 ILF2 PPAN

Gene list: LIX1L-AS1
